Organism: Homo sapiens
Source: Enrichr library DisGeNET
Set type: genes associated with a disease
Resource: https://www.disgenet.org

Genes (25):
GALNT18, PSMA4, TCP11L1, PHACTR3, ETFA, LINC01748, RCHY1, SRD5A1, RIT2, KLHL1, MYO18B, ZNF175, ENOX1, DKK3, PCDH15, MDGA2, DCDC2C, MAP3K4, GDAP1, CDH13, LINC00452, SLC6A11, N4BP1, TSPAN5, SPSB1

Gene set: drug response
